InterPro Predicted Protein Domain Annotations
Organism: Homo sapiens
Source: Harmonizome
Protein domains predicted for gene products based on sequence similarity to known domain signatures

Phosphatidylethanolamine-binding protein PEBP: MRPL38, PEBP1, PEBP4
Acyl-CoA thioester hydrolase/bile acid-CoA amino acid N-acetyltransferase: ACOT1, ACOT2, ACOT4, BAAT
Cyclin-related protein FAM58: CCNQ
Mitochondrial import inner membrane translocase subunit Tim16: PAM16
ATP-binding cassette subfamily G member 2: ABCG2
Conserved oligomeric Golgi complex, subunit 3: COG3
Ribosomal protein L24/L26, conserved site: MRPL24, RPL26, RPL26L1
Oxidative stress-induced growth inhibitor 1: OSGIN1
FAS1 domain: POSTN, STAB1, STAB2, TGFBI
Transcription Factor c-Jun/v-Jun: JUN
Rootletin: CROCC
Decidual protein, progesterone induced: DEPP1
I-kappa-kinase-beta NEMO binding domain: CHUK, IKBKB
Prion/Doppel protein, beta-ribbon domain: PRND, PRNP
Transcription factor JunB: JUNB
Cytochrome b-c1 complex subunit 7: UQCRB
MHC class II-associated invariant chain/CLIP, MHC II-interacting: CD74
I-BAR domain containing protein IRSp53/IRTKS/Pinkbar: BAIAP2, BAIAP2L1, BAIAP2L2
MgsA AAA+ ATPase C-terminal: WRNIP1
Enolase, conserved site: ENO1, ENO2, ENO3
Sarcoplasmic/endoplasmic reticulum calcium ATPase 1: ATP2A1
Melatonin-related receptor 1X: GPR50
Vitellinogen, superhelical: APOB, MTTP
GTP-binding protein TrmE/Glycine cleavage system T protein, domain 1: AMT, DMGDH, GTPBP3, PDPR, SARDH
DUF71 domain: DPH6
Neurogenic mastermind-like, N-terminal: MAML1, MAML2, MAML3
SLAIN motif-containing protein: SLAIN1, SLAIN2
Protein Lines, C-terminal: LINS1
Translation initiation factor 3: MTIF3
Myelin protein zero-like protein 2: MPZL2
